# Small Intestine-fibroblast

Organism: Homo sapiens
Source: Enrichr library Tabula Sapiens
Set type: marker genes of a cell type
Resource: https://tabula-sapiens-portal.ds.czbiohub.org/

Genes (100):
ADAMDEC1 B2M C11orf96 CALD1 CEBPB CEBPD CST3 CXCL14 DCN DDX5 EEF1A1 EGR1 EIF1 FAU FOS FOSB FTH1 FTL GSN H3-3B HSP90AA1 HSP90AB1 IGFBP5 IGFBP6 IGFBP7
JUN JUND MGP MT-ATP6 MT-CO1 MT-CO2 MT-CO3 MT-CYB MT-ND1 MT-ND2 MT-ND3 MT-ND4 MT2A PDK4 PTMA RPL10A RPL11 RPL12 RPL13A RPL14 RPL15 RPL18 RPL18A RPL19 RPL21
RPL23A RPL26 RPL28 RPL29 RPL3 RPL30 RPL32 RPL34 RPL35A RPL36 RPL37 RPL37A RPL38 RPL39 RPL41 RPL5 RPL6 RPL7A RPL8 RPL9 RPLP1 RPLP2 RPS11 RPS13 RPS14
RPS15 RPS15A RPS16 RPS18 RPS19 RPS2 RPS21 RPS23 RPS24 RPS27 RPS27A RPS28 RPS29 RPS3 RPS3A RPS4X RPS6 RPS7 RPS8 RPS9 S100A6 TMSB4X TPT1 VIM ZFP36
